Organism: Mus musculus
Source: miEAA, miRBase Seed family mature

microRNAs (1):
- mmu-miR-1249-3p

microRNA set: CGCCCUU
